short-rib thoracic dysplasia 6 with or without polydactyly
Xenopus laevis, Alliance of Genome Resources disease annotations

An asphyxiating thoracic dystrophy that has material basis in homozygous mutation in the NEK1 gene on chromosome 4q33.

Identifier: DOID:0110092
Synonyms: Majewski syndrome; polydactyly with neonatal chondrodystrophy, type 2; polydactyly with neonatal chondrodystrophy, type II; short rib-polydactyly syndrome, type II; short rib-polydactyly syndrome, type IIA; SRPS2A
Parent terms: is a asphyxiating thoracic dystrophy; is a autosomal recessive disease
Evidence codes: IEA electronic annotation

Associated genes (2):
- nek1.L (NIMA-related kinase 1 L homeolog): implicated via orthology, IEA based on NEK1 (Hsa)
- nek1.S (NIMA-related kinase 1 S homeolog): implicated via orthology, IEA based on NEK1 (Hsa)
